Set: Encephalomyocarditis virus protein 1C
Species: Homo sapiens
Database: Enrichr library Virus-Host PPI P-HIPSTer 2020
Set type: human proteins that interact, or are predicted to interact, with a virus or viral protein
Resource: http://phipster.org/

Genes (17):
- SRC (SRC proto-oncogene, non-receptor tyrosine kinase)
- FN1 (fibronectin 1)
- SUMO2 (small ubiquitin like modifier 2)
- ATM (ATM serine/threonine kinase)
- VCAM1 (vascular cell adhesion molecule 1)
- NPM1 (nucleophosmin 1)
- GRB2 (growth factor receptor bound protein 2)
- ICAM1 (intercellular adhesion molecule 1)
- B2M (beta-2-microglobulin)
- BRCA1 (BRCA1 DNA repair associated)
- CD55 (CD55 molecule (Cromer blood group))
- STAT3 (signal transducer and activator of transcription 3)
- STAT1 (signal transducer and activator of transcription 1)
- BAG3 (BAG cochaperone 3)
- LILRB1 (leukocyte immunoglobulin like receptor B1)
- CSNK2A1 (casein kinase 2 alpha 1)
- EP300 (EP300 lysine acetyltransferase)
